Gene set: plus-end kinesin complex
Species: Homo sapiens
Database: Harmonizome dataset COMPARTMENTS Text-mining Protein Localization Evidence Scores
Description: Any complex that includes a dimer of molecules from the kinesin superfamily and any associated proteins, and moves towards the plus end of a microtubule. (Gene Ontology, GO_0005873)
Set type: cellular component
Association: protein-cellular component associations from automated text-mining of biomedical literature
Measurement: association by text-mining

Genes (9):
KIF16B, DLGAP5, NDC80, RAB11A, CENPE, KIF11, SLC25A16, TFRC, LGALS4
